GO term: histone H3 methyltransferase activity
Species: Dictyostelium discoideum
Database: Gene Ontology annotations
Description: Catalysis of the reaction: S-adenosyl-L-methionine + a histone H3 = S-adenosyl-L-homocysteine + a methylated histone H3. Histone methylation generally occurs on either an arginine or a lysine residue.
Identifier: GO:0140938
Synonyms: histone H3 methylase activity
Parent terms: is a histone methyltransferase activity
Child terms with annotated genes: histone H3K79 methyltransferase activity (1); histone H3K4 methyltransferase activity (7); histone H3K36 methyltransferase activity (2); histone H3R8 methyltransferase activity (1)
Aspect: molecular function
Evidence codes: IBA biological aspect of ancestor

Genes annotated directly (1):
- DDB_G0288227 (histone-lysine N-methyltransferase): enables, IBA

Further genes annotated to more specific terms (10):
DDB_G0268132 DDB_G0268280 DDB_G0269826 DDB_G0271754 DDB_G0279347 DDB_G0287857 DDB_G0293118 dotA prmt2 set1
